Adult Hodgkin Lymphoma
Homo sapiens, DisGeNET, curated associations

UMLS: C0220597
Class: Neoplastic Process

Associated genes (13):
- TNFRSF8 (TNF receptor superfamily member 8): score 0.40; CTD; 2 papers
- GATA3 (GATA binding protein 3): score 0.36; CTD; 1 papers
- NFKBIA (NFKB inhibitor alpha): score 0.36; CTD; 1 papers
- CFLAR (CASP8 and FADD like apoptosis regulator): score 0.35; CTD; 1 papers
- GSTP1 (glutathione S-transferase pi 1): score 0.33; CTD; 1 papers
- UGT1A1 (UDP glucuronosyltransferase family 1 member A1): score 0.32; CTD; 1 papers
- CSF3 (colony stimulating factor 3): score 0.31; CTD; 1 papers
- PTPN1 (protein tyrosine phosphatase non-receptor type 1): score 0.31; CTD; 1 papers
- REL (REL proto-oncogene, NF-kB subunit): score 0.31; CTD; 1 papers
- KLHDC8B (kelch domain containing 8B): score 0.31; CTD; 0 papers
- IFNA2 (interferon alpha 2): score 0.30; CTD; 1 papers
- PVT1 (Pvt1 oncogene): score 0.30; CTD; 1 papers
- MTHFD2 (methylenetetrahydrofolate dehydrogenase (NADP+ dependent) 2, methenyltetrahydrofolate cyclohydrolase): score 0.30; CTD; 1 papers
